Organism: Canis lupus familiaris
Source: Gene Ontology annotations
Aspect: biological process
Evidence codes: IBA biological aspect of ancestor; IEA electronic annotation

Genes annotated directly (1):
- DLG3 (discs large MAGUK scaffold protein 3): involved in, IBA; IEA

Genes annotated directly: involved in, IEA (11):
DLG1, DLG2, DLG4, ERBIN, LOC483087, LRRC1, LRRC7, NLGN1, SCRIB, SYNJ2BP, TAX1BP3

Further genes annotated to more specific terms (30):
- RAPSN
- CACNG2 (calcium voltage-gated channel auxiliary subunit gamma 2)
- CACNG7 (calcium voltage-gated channel auxiliary subunit gamma 7)
- C1QL2 (complement C1q like 2)
- CACNG8 (calcium voltage-gated channel auxiliary subunit gamma 8)
- STX3 (syntaxin 3)
- C1QL3 (complement C1q like 3)
- CNIH3 (cornichon family AMPA receptor auxiliary protein 3)
- STX1B (syntaxin 1B)
- NETO1 (neuropilin and tolloid like 1)
- NETO2 (neuropilin and tolloid like 2)
- LGI1 (leucine rich glioma inactivated 1)
- GRIP2 (glutamate receptor interacting protein 2)
- KIF17 (kinesin family member 17)
- GRIP1 (glutamate receptor interacting protein 1)
- KIF3B (kinesin family member 3B)
- GRIPAP1 (GRIP1 associated protein 1)
- CACNG5 (calcium voltage-gated channel auxiliary subunit gamma 5)
- LHFPL4 (LHFPL tetraspan subfamily member 4)
- EXOC4 (exocyst complex component 4)
- ANKS1B (ankyrin repeat and sterile alpha motif domain containing 1B)
- ARHGAP44 (Rho GTPase activating protein 44)
- RAB11A (RAB11A, member RAS oncogene family)
- ERBB4 (erb-b2 receptor tyrosine kinase 4)
- CACNG4 (calcium voltage-gated channel auxiliary subunit gamma 4)
- VWC2 (von Willebrand factor C domain containing 2)
- KIF5B (kinesin family member 5B)
- GPHN (gephyrin)
- CACNG3 (calcium voltage-gated channel auxiliary subunit gamma 3)
- KIFAP3 (kinesin associated protein 3)

GO term: receptor localization to synapse
Any process in which a receptor is transported to, and/or maintained at the synapse, the junction between a nerve fiber of one neuron and another neuron or muscle fiber or glial cell.
Identifier: GO:0097120
Synonyms: receptor localisation to synapse
Parent terms: is a localization
Child terms with annotated genes: neurotransmitter receptor transport postsynaptic membrane to endosome (5); neurotransmitter receptor transport to postsynaptic membrane (13); postsynaptic neurotransmitter receptor diffusion trapping (8); anterograde dendritic transport of neurotransmitter receptor complex (4); neurotransmitter receptor localization to postsynaptic specialization membrane (13); regulation of synaptic plasticity by receptor localization to synapse (1)
